Organism: Mus musculus
Source: MSigDB 2026.2.Mm, BioCarta pathways

Members (6):
- Jak2 (Janus kinase 2)
- Ifngr2 (interferon gamma receptor 2)
- Stat1 (signal transducer and activator of transcription 1)
- Ifngr1 (interferon gamma receptor 1)
- Ifng (interferon gamma)
- Jak1 (Janus kinase 1)

Gene list: BIOCARTA_IFNG_PATHWAY
IFN gamma signaling pathway
